# ZNF93 (zinc finger protein 93)

Organism: Homo sapiens
Source: ChEA3 tissue library, lymphatic
Content: genes co-expressed with the factor in samples of this tissue

Co-expressed genes (300):
CLCC1, ZNF85, MCM8, FAM228B, SYDE2, GPBP1L1, RO60, ZNF180, TPM3P9, KIAA1328, UPK3B, SIMC1, CEP192, ZNF614, NIPBL, CDKL5, RP11-393I2.2, BLTP3B, ZNF826P, CLIP1, ZNF829, CNOT1, STPG1, ZNF91, MARVELD3,
HOOK1, RP11-255H23.2, ZNF92, LRRC36, ZNF681, ZNF273, UGT8, ZNF257, TTC3, PLEKHD1, ZNF737, MTPAP, GDAP2, CCSER1, ZNF430, MSR1, PBRM1, ZFP69B, SBNO1, TMEM182, ALMS1, GALR1, QTRT2, ADAM17, TRIM71,
RNF223, METTL6, DUSP28, ZNF217, PIK3C3, XRCC2, SGPL1, ZNF675, TAF9BP1, ESRP1, ZNF451, ZNF562, ZNF292, TAMM41, RP11-307A17.2, MKRN5P, HTR3B, ZCCHC7, LHX4, CBLC, ZNF528, TFAP2C, USP9X, USF3, PHF3,
HLCS, ZNF738, NAA15, PARD6B, NUP58, ADAMTSL3, MED13, EPCAM, SPEN, TBCK, TPR, NSRP1P1, CCDC125, ATXN2, PCM1, OFCC1, SMARCC1, RUFY2, RP5-1022E24.6, RAB22A, KSR2, STK33, CEP89, UTS2B, PCDHB13,
ACOT11, RLIMP1, ZNF253, PIK3CB, ALOX12P1, CPAMD8, AP1S3, OCLM, ZNF431, CEP350, CHD2, CCDC150, SCGB3A2, SETD2, ST6GALNAC2, SKIL, AKAP9, HNRNPA1P68, AC074141.3, ZNF667, UTP25, NF1, FMO9P, ZNF141, RPL7P25,
RGS17P1, ZNF721, ZNF486, NEXMIF, QSER1, SCNN1A, GOLGB1, LCLAT1, PRR14L, ZNF490, OLA1P3, FARP2, HAUS3, DENND4C, EP300, RHOT1, FAM193A, KRABD5, PCDHB11, RP11-455G16.1, LPO, LCTL, HEATR6, INTS6, GFPT1,
FHIP1A, COA1, DEPDC4, CEP135, RAPSN, FAM227A, PTH2R, IRAK1BP1, HUWE1, ZNF543, TRIP11, BRD10, TTI1, AL109923.1, CTD-2262B20.1, ALG11, ZFHX2, PTBP3, MSH6, MIA2, CDH6, ADGRF1, SMAD2, ERCC6, AKR1B15,
RP11-386I23.1, CSPG4P12, HYAL4, GINS3, TMLHE, GRM6, PCDHB9, CD24, NECTIN4, ZNF485, RSF1, CTD-2370N5.3, ZNF571, NUP155, RP5-1000K24.2, FRK, ELF5, TCP11L1, PSMD10P1, RP11-526A4.1, RAX2, BAG4, ADNP, ZNF549, ZNF514,
USP37, GABRP, MREG, NSD3, DDI2, RNF111, SCAF4, AL590235.1, ATP10B, BRAP, TUT4, RSPH3, KDM7A, SLC52A3, WDR41, SPP2, LLNLF-187D8.1, SLC35D4, TLK1, SETD5, CBX5, FZD3, NIPAL3, INHBA, AP000705.8,
FAM181B, KCNMB2, AP000936.1, VRK2, PNO1, PUM1, SLC15A1, POU2F1, RHBDL2, ZNF382, ASH1L, UGGT2, BTRC, DOCK7, TET2, OR7E128P, PAPOLG, RP11-2I17.1, MYO3B, ZNF506, TDRD5, TASOR2, DNAH11, HCAR1, FUT8,
CD2AP, ZDBF2, SMARCE1P1, TRIM32, REST, NDE1, SLC18A1, RPS11P5, RP11-548K23.11, ZNF649, KIAA0753, KCNA6, ZNF677, MAB21L3, VPS53, USP34, PSPN, CDK5RAP2, KLHL8, KCTD6, TAS2R30, RP11-74M13.4, MAP3K9, HSF5, RBM15,
XPNPEP3, OR4A14P, TBC1D32, NUP153, TRIM33, FGF8, HIVEP1, SLC30A2, ANGPT4, MBNL3, SFT2D2, KLHL24, ST8SIA5, RAD1, CTD-2521M24.4, TULP4, ETFBKMT, ZNF432, KMT2C, CCDC6, MED14, PDZD7, DROSHA, IGHV2-70, RFX3
